# CEBPD-23245923-MEF-MOUSE

Organism: Mus musculus (genes given as human orthologs)
Source: Harmonizome dataset ChEA Transcription Factor Binding Site Profiles
Set type: transcription factor binding site profile
Association: gene-transcription factor binding site profile associations from low-throughput or high-throughput transcription factor functional studies
Measurement: association by data aggregation

Genes (473):
ZFAND6, GPC5, BANK1, MYOM2, B3GNT2, NUAK1, DYRK1A, ARHGAP15, ZFPM2, B3GALNT1, ADGRL2, POC1B, TANC2, LBR, DNAJC1, CBLN2, ARID1B, FGGY, TACC2, EPM2A, LNPEP, BICC1, NRP1, EXT1, B3GALT2,
CHD9, PCDH20, NFIB, CAMK2D, METTL15, B3GALT1, ADCY9, VEGFC, LARGE1, RFX3, BASP1, DSEL, PARD3, DENND2D, SLC5A9, POPDC2, HEG1, SNTB1, PTCHD4, CPNE8, LRRC4C, LRRIQ3, BTAF1, PLAU, GAP43,
FLRT3, MCF2L, AKAP10, CALCRL, ACVR2A, GXYLT1, IL33, SIK3, DCUN1D3, EFNB2, TMEM26, ZFAND3, EEA1, PSEN1, SPART, BTG1, FAT1, SVIP, CITED2, USP6NL, CNGB3, SLCO1C1, CDH6, ANK3, PHLPP1,
MLANA, CCDC50, PKN2, CXCL5, HAS2, SLC7A11, SLITRK5, SLC1A3, NAF1, CDKL4, MNMIP1, TBK1, MIRLET7I, MTUS1, GRB14, PBX3, SEBOX, MORF4L1, ARID2, KICS2, RAD51B, PTK2, BAZ2B, COL1A2, PKHD1,
SLC12A8, RAP1A, GCNT2, FGFR2, PSD3, MIER1, TMEM135, MAGI1, MIR21, TMEM63A, TTC21B, MBNL1, PLXDC2, ATRNL1, SEMA3A, HNRNPUL2, SLC25A26, CDC27, ING2, ACTBL2, SUMO1, LHFPL2, INTS2, TXNDC5, STXBP5,
PTHLH, NEGR1, CCNYL1, CILP, TBCK, IFT70A, CGGBP1, ANKS1B, TENM4, LMO7, BMPR1B, LOC100129924, TCIM, BICD1, COBL, UTP23, API5, SELENOT, DNAJC10, TNFRSF11B, FYN, CRYBG3, IL7, TNFRSF11A, MLF1,
TUSC1, MED27, RBFOX2, N4BP1, KITLG, TMEM138, WAC, DOCK8, AKT3, TRPM6, UHRF2, PRKAR2B, TAX1BP1, XPR1, EPHA4, UNC5C, RC3H1, FBXW11, ZFAT, TSC22D2, RGMA, ERCC5, MRTFA, MAF, PPHLN1,
SLFNL1, MME, PSMD14, TXNDC11, RPGRIP1L, ABCC12, BCL2L1, CADM2, CCDC171, TBR1, BCAR3, MIR218-1, CHD7, TRIM37, MIR491, MECOM, AEBP2, MCUB, SLC6A6, PAX6, VPS54, CTH, CCN3, MMP16, MSR1,
CCNC, RBMX, MYLK, COL18A1, CDH5, NDN, TSSK2, GADD45A, FAM114A2, CCN2, WDFY3, NUP58, MIR599, BMPR2, MAML2, ZFHX4, GATAD2A, ALPG, BBX, MACF1, SAMD12, LCA5, GHR, SIAH1, NUDT12,
SDC2, NFIA, TRIM27, KLF3, INPP5F, USP38, NRG1, MARCKS, FOXP1, COL12A1, ADAMTS6, C8orf48, KLHL14, FGF10, IKZF2, C9orf152, GCNT1, ADGRV1, NEURL1, EDIL3, DCSTAMP, KDM4A, AGA, MYO3B, HNRNPA1L2,
OSBPL6, PAPPA2, AKAP13, ARHGAP28, TRIB2, PDLIM5, RNF11, CHORDC1, FRS2, RNF150, AMY2B, CDK19, EXOC6B, TERF2, DPH6, HSPA9, PDHX, RIPK2, MBD5, UPP2, USP45, ETL4, LYPD6B, PKD1L3, PLEKHA5,
ZPLD1, DIAPH3, QTMAN, TMEM252, TBXT, TTLL7, MCTP2, LAMC1, BHLHE40, RAB30, PDE1A, KIF20B, BARX2, CMTM4, TRPS1, MTMR10, CDH11, SUDS3, ZBTB20, HAS1, PLA2G4A, PRUNE2, TMEFF2, TUBB4B, UQCRH,
BANP, SRPK1, PPARGC1A, GATA3, TAF3, CTSK, GRAMD2B, SRSF7, KIF21A, IL5, FAM107B, AGO3, IRX3, MEIS2, SSTR4, COQ8A, BLM, TLR4, RERE, RBL2, FARS2, STAG1, PSME3IP1, A1BG, SMCHD1,
ST3GAL1, GALM, DNAJB9, PCDH18, NBEA, BABAM2, LIPA, LIPN, PCDH9, EPHA3, LPP, CSGALNACT1, CGNL1, MAGI3, SLC6A14, UBE2D3, METTL8, TTC1, PRPF18, ADAMTS5, PGAP1, ADGRL4, SORCS1, RAG2, CCDC90B,
DIP2B, DLC1, PTGER4, TM4SF4, NR2F1, BBS9, PPP4R3B, CSMD3, TCF7L2, RASA1, ANGPT1, EIF3H, CASP12, SNX7, CTNND2, ATP6V1A, AXIN2, CERS4, FGF16, SETBP1, SKOR1, ATP2C1, FTO, TRPM3, PDLIM3,
POFUT3, TMX3, ARL6IP1, IRS2, PALLD, MACIR, KCNJ2, NHLRC3, SUCNR1, SCAMP1, MSH6, LYSMD4, MMADHC, PARD3B, MRPL14, KAT6B, USP24, TRIB1, SLC10A2, PTBP2, CELF2, GLI3, PPP3CA, ST3GAL5, NR6A1,
BARD1, ATP2B1, KLF4, MEIS1, CDH18, TGFBR2, NIPBL, EYA4, HS3ST5, REL, SPP1, TBC1D5, GSDMC, NFE2L2, BACH1, TLE4, LCLAT1, RUNX1T1, TNC, AHI1, SH3TC2, HEMK2, RALGAPB, SCD5, TAOK1,
CFAP161, KANK1, THEMIS, NBEAL1, RPS24, FIGN, DYNC1LI1, GLCE, SAMD4A, SPAG17, ZC3H12C, YES1, CPEB3, TENM2, PAX1, LURAP1, RAPGEF4, LNPK, SLITRK1, RXFP2, ARHGEF28, UBR3, GFRA1, SUCO, GMEB2,
SIM1, NR2F2, RPS6, ZNF618, MAPK1IP1L, NT5E, RPRM, JADE1, ZEB2, IVNS1ABP, TBC1D4, INVS, CBLB, LAMC3, AADAT, RFWD3, IFT70B, TANK, MID1, FGF7, PRKG1, ARHGAP21, PTEN

Study: PMID:23245923
